# blood

Organism: Homo sapiens
Source: Harmonizome dataset GeneRIF Biological Term Annotations
Set type: biological term
Association: gene-biological term associations from literature-supported statements describing functions of genes
Measurement: association by literature curation

1: The fluid that circulates in the heart, arteries, capillaries, and veins of a vertebrate animal carrying nourishment and oxygen to and bringing away waste products from all parts of the body. 2: A comparable fluid of an invertebrate. (BRENDA Tissue and Enzyme Source Ontology, BTO_0000089)

Genes (1592):
A2M, A4GALT, ABCA1, ABCB1, ABCB10, ABCB11, ABCB6, ABCC1, ABCC2, ABCC4, ABCC9, ABCG2, ABCG5, ABCG8, ABL1, ABO, ACADS, ACE, ACE2, ACHE, ACKR1, ACKR3, ACP1, ACP3, ACSL3,
ACSL5, ACSM3, ACTA2, ACTN4, ACVRL1, ADA, ADAM17, ADAM28, ADAM8, ADAMTS1, ADAMTS13, ADAMTS16, ADD1, ADD2, ADD3, ADGRE5, ADGRL4, ADH1B, ADIPOQ, ADIPOR1, ADIPOR2, ADM, ADM2, ADORA1, ADORA2A,
ADORA3, ADRA1A, ADRA2A, ADRA2B, ADRA2C, ADRB1, ADRB2, AFP, AGER, AGO1, AGO2, AGRP, AGT, AGTR1, AGTR2, AGXT2, AHR, AHSG, AHSP, AIF1, AIMP1, AIRE, AK1, AKAP10, AKAP13,
AKR1B1, AKT1, ALAD, ALAS2, ALB, ALCAM, ALDH1B1, ALDH2, ALOX15, ALOX5, ALPG, ALPL, AMH, ANG, ANGPT1, ANGPT2, ANGPTL3, ANKK1, ANPEP, ANXA1, ANXA5, AOC3, APBA2, APC, APCS,
APLN, APLNR, APOA1, APOA2, APOA4, APOA5, APOB, APOBEC3B, APOBEC3G, APOC3, APOE, APOH, APP, APRT, AQP1, AQP2, AQP3, AQP9, AR, ARF6, ARG1, ARG2, ARHGAP45, ARHGEF25, ARID5B,
ARL4D, ARSG, ART4, ASIC3, ATM, ATP1A1, ATP1A2, ATP1B1, ATP2B1, ATP5IF1, ATP6AP2, ATRN, ATRX, AVP, AZGP1, B2M, B3GALNT1, BACE1, BACH2, BAD, BAK1, BASP1, BAX, BCAM, BCHE,
BCL11A, BCL2, BCL2L1, BCL2L11, BCL2L12, BCO1, BCR, BDKRB1, BDKRB2, BDNF, BGLAP, BGN, BID, BIRC2, BIRC5, BIRC7, BMI1, BMP10, BMP2, BMP4, BMP7, BMPR1A, BPIFA1, BRAF, BRCA1,
BRCA2, BSG, BST2, BTBD9, BTN2A1, C1QA, C1QB, C1QBP, C1QC, C1QTNF3, C3, C4A, C4B, C5, C5AR1, C9, C9orf72, CA3, CA9, CACNA1A, CACNA1C, CACNA1G, CACNA1H, CACNB2, CALCA,
CALR, CAMP, CAPN1, CAPN3, CASP1, CASP3, CASP5, CASP8, CASP9, CASR, CAST, CAT, CAV1, CBX3, CCK, CCL11, CCL16, CCL17, CCL18, CCL19, CCL2, CCL20, CCL21, CCL22, CCL26,
CCL3, CCL4, CCL5, CCL7, CCN1, CCN2, CCND1, CCNE1, CCR1, CCR10, CCR2, CCR3, CCR4, CCR5, CCR6, CCR7, CCR8, CD14, CD151, CD160, CD163, CD177, CD19, CD1C, CD1D,
CD200, CD200R1, CD207, CD209, CD244, CD247, CD27, CD274, CD276, CD28, CD2AP, CD300A, CD34, CD36, CD38, CD3D, CD3E, CD3G, CD4, CD40, CD40LG, CD44, CD46, CD47, CD55,
CD59, CD6, CD63, CD68, CD69, CD72, CD74, CD80, CD83, CD86, CD8A, CD9, CD93, CDA, CDH1, CDH11, CDH13, CDH5, CDK5RAP3, CDK6, CDKN1A, CDKN2A, CDKN2B-AS1, CEACAM1, CEACAM5,
CEBPA, CEBPB, CERT1, CETP, CFH, CFL1, CFTR, CGA, CGB3, CHEK1, CHGA, CHGB, CHI3L1, CHIT1, CHN1, CHRM2, CHRNA3, CHRNA5, CHRNA7, CHRNB4, CHRNE, CHRNG, CIRBP, CKAP2, CKM,
CLC, CLCNKB, CLDN11, CLDN6, CLEC11A, CLEC4C, CLEC4E, CLEC4M, CLIP1, CLLU1, CLOCK, CLPTM1L, CLU, CMA1, CMTM8, CNDP1, CNR1, CNR2, CNTF, COL18A1, COL6A5, COL6A6, COL7A1, COMT, CORIN,
CP, CPB2, CPT1A, CPT1B, CPT2, CR1, CR2, CRH, CRISP3, CRLF2, CRP, CSF1, CSF1R, CSF2, CSF3, CSH1, CSK, CSMD1, CSNK2B, CST3, CTAG2, CTF1, CTLA4, CTNNB1, CTSB,
CTSG, CTSL, CTSS, CUL3, CX3CL1, CX3CR1, CXADR, CXCL1, CXCL10, CXCL11, CXCL12, CXCL13, CXCL16, CXCL17, CXCL5, CXCL8, CXCL9, CXCR1, CXCR2, CXCR3, CXCR4, CXCR6, CYBA, CYFIP2, CYLD,
CYP11A1, CYP11B2, CYP17A1, CYP19A1, CYP1A1, CYP1A2, CYP1B1, CYP2B6, CYP2C19, CYP2C9, CYP2D6, CYP2J2, CYP2R1, CYP3A4, CYP3A5, CYP4A11, CYSLTR2, DAPK1, DAPK2, DAZL, DBH, DCT, DDAH1, DDAH2, DDC,
DDR1, DDR2, DEFA1, DEFA3, DEFA4, DEFB1, DEFB4A, DEFT1P, DEL22Q11.2, DGAT1, DHFR, DHX32, DIAPH1, DIO2, DKK1, DKK3, DLL4, DLX1, DMD, DNAJB1, DNASE1L1, DNMT3A, DNMT3AP1, DNMT3B, DPP10,
DPP4, DRD1, DRD2, DRD3, DRD4, DRD5, DUSP22, DYSF, E2F1, E2F2, EBAG9, EBI3, ECE1, EDN1, EDN3, EFNA4, EFNB1, EGF, EGFL7, EGFR, EIF2AK2, ELANE, ELF4, ELOVL4, ELOVL5,
EMILIN1, ENG, ENHO, ENO2, ENPEP, ENPP2, ENTPD1, EP300, EPCAM, EPHA2, EPHB4, EPO, ERAP1, ERAP2, ERBB2, ERCC1, ERCC2, ERCC3, EREG, ERG, ERMAP, ERO1A, ESM1, ESR1, ESR2,
ESRRG, ETV6, EWSR1, EXT1, F10, F11, F12, F13A1, F2, F2R, F2RL1, F2RL2, F2RL3, F3, F5, F7, F8, FA2H, FABP2, FABP4, FADD, FADS1, FADS2, FAS, FASLG,
FASN, FBLN1, FBLN2, FBXW7-AS1, FCER1A, FCER1G, FCER2, FCGR1A, FCGR2A, FCGR3A, FCGR3B, FCN1, FCN2, FCN3, FCRL1, FCRLA, FERMT3, FGA, FGB, FGF1, FGF2, FGF21, FGF23, FGFR2, FIS1,
FLI1, FLOT1, FLT1, FLT3, FLT4, FMNL1, FMR1, FN1, FOLH1, FOS, FOXC2, FOXL2, FOXO1, FOXP3, FPR1, FPR2, FSHR, FST, FTO, FUT1, FXN, G6PC2, G6PD, GABRA1, GABRA6,
GABRB3, GADD45G, GAL, GATA1, GATA2, GATA3, GATA4, GBP2, GC, GCDH, GCG, GCH1, GCK, GCKR, GCNT1, GCNT2, GDF15, GDF2, GDNF, GFAP, GGT1, GGT2P, GH1, GHR, GHRH,
GHRL, GHSR, GIP, GIPR, GJA1, GLB1, GLI1, GLO1, GLP2R, GLRX2, GNAS, GNB3, GNLY, GNRH1, GP1BA, GP6, GPLD1, GPNMB, GPR15, GPR25, GPR55, GPT, GPX1, GRK2, GRK3,
GRK4, GRK5, GRN, GSDMA, GSN, GSTM1, GSTP1, GSTT1, GUCY2C, GYPA, GYPC, GZMB, GZMM, H19, H2AX, H3C4, HAMP, HAS1, HAS2, HAS3, HAVCR1, HAVCR2, HBA1, HBA2, HBB,
HBE1, HBEGF, HCRT, HFE, HGF, HIF1A, HK1, HLA-A, HLA-B, HLA-C, HLA-DQA1, HLA-DQB1, HLA-DRB1, HLA-DRB5, HLA-E, HLA-G, HMGA2, HMGB1, HMGCR, HMOX1, HMOX2, HNF1A, HNRNPA1, HNRNPA2B1, HOXA13,
HOXA4, HOXA9, HOXB4, HOXB5, HOXB6, HP, HPSE, HPX, HRAS, HRH2, HRH4, HSD11B1, HSD11B2, HSD3B1, HSF1, HSP90AA2P, HSP90B1, HSPA1A, HSPA1B, HSPA1L, HSPA4, HSPA5, HSPB2, HSPB8, HSPD1,
HSPG2, HTOR, HTR1A, HTR1B, HTR2A, HTR2C, HTT, HYAL1, IAPP, ICAM1, ICAM3, ICAM4, ICOS, IDE, IDO1, IER3IP1, IFI27, IFIH1, IFITM1, IFNA1, IFNA2, IFNB1, IFNG, IFNL1, IFNL3,
IGF1, IGF2, IGFBP1, IGFBP2, IGFBP3, IGFBP4, IGFBP6, IGH, IGHE, IKZF1, IL10, IL10RA, IL11, IL12A, IL12B, IL13, IL13RA2, IL15, IL15RA, IL16, IL17A, IL17D, IL18, IL18BP, IL18R1,
IL1A, IL1B, IL1R1, IL1RN, IL2, IL20, IL21, IL21R, IL22, IL23A, IL23R, IL24, IL25, IL27, IL2RA, IL2RG, IL3, IL31, IL32, IL33, IL33R, IL36RN, IL3RA, IL4, IL4R,
IL5, IL5RA, IL6, IL6R, IL6ST, IL7, IL7R, IL9, IL9R, ILK, IMPDH1, IMPDH2, INHBA, INPP5D, INPPL1, INS, INSL3, INSR, IQGAP1, IRAK1, IRF1, IRF5, IRS1, ITGA1, ITGA2,
ITGA2B, ITGA4, ITGA5, ITGAE, ITGAL, ITGAM, ITGAV, ITGAX, ITGB1, ITGB2, ITGB3, ITGB7, ITLN1, ITPA, ITPR1, JAG1, JAK2, JAK3, JAM3, JUN, KCNE1, KCNE4, KCNIP3, KCNJ1, KCNJ11,
KCNJ8, KCNK3, KCNK5, KCNK9, KCNMB1, KCNN4, KCNQ1, KCNQ5, KDM5C, KDM5D, KDR, KEL, KIAA0319L, KIF18A, KIF5A, KIR2DL1, KIR2DL3, KISS1, KIT, KITLG, KL, KLF1, KLF2, KLHL3, KLK2,
KLK3, KLRB1, KLRC1, KLRC2, KLRC4, KLRD1, KLRG1, KLRK1, KMO, KMT2A, KNG1, KRAS, KRT18, KRT19, KRT20, KRT7, KRT9, LAIR1, LAMA4, LAMA5, LBP, LCAT, LCN2, LDHA, LDHAP1,
LDHB, LDLR, LDOC1, LEP, LEPR, LGALS1, LGALS13, LGALS2, LGALS3, LGALS3BP, LGALS4, LGALS8, LILRB1, LILRB3, LILRB4, LIMS1, LIPG, LMAN1, LMNA, LNPEP, LOX, LPA, LPAR1, LPAR2, LPAR3,
LPIN1, LPL, LRP1, LRRK2, LST1, LTBP1, LTBR, LTF, LY6E, LYL1, LYN, LYVE1, MACROH2A1, MAF, MAFA, MAGEA3, MAGEA4, MAGEC1, MAOA, MAP2K3, MAPK1, MAPK14, MAPK3, MAPK8, MARCKS,
MASP2, MAST4, MASTL, MB, MBL2, MBP, MC3R, MC4R, MCAM, MCFD2, MCHR1, MCPH1, MDK, MDM2, MECP2, MED24, MET, MFGE8, MFHAS1, MGMT, MIA3, MICA, MICB, MIF, MIR1-1,
MIR106A, MIR106B, MIR124-1, MIR125A, MIR126, MIR1260A, MIR132, MIR135A1, MIR143, MIR146A, MIR148A, MIR150, MIR155, MIR16-1, MIR17, MIR181A1, MIR181A2, MIR184, MIR186, MIR191, MIR192, MIR193A, MIR200C, MIR208B, MIR20A,
MIR21, MIR210, MIR223, MIR23A, MIR26A1, MIR29A, MIR30A, MIR31, MIR325, MIR328, MIR335, MIR338, MIR3651, MIR494, MIR574, MIR576, MIR628, MIR664A, MIR9-1, MIR93, MIRLET7A1, MITF, MKI67, MLH1, MMP1,
MMP12, MMP14, MMP2, MMP3, MMP7, MMP8, MMP9, MOG, MPL, MPO, MS4A1, MSH2, MSI1, MSLN, MSMB, MSTN, MT-CO1, MT-ND1, MT-ND2, MT-ND5, MT-TL1, MT2A, MTHFR, MTNR1B, MTOR,
MTR, MUC1, MUC16, MUC3A, MUC4, MX1, MX2, MYBPC3, MYCN, MYD88, MYH9, MYLK, MYOC, MYOCD, NAA15, NAIP, NAMPT, NAPSA, NAPSB, NCAM1, NCR1, NCR2, NCR3, NDUFA2, NEDD4L,
NEDD8, NEFH, NEFL, NES, NEWENTRY, NFATC2, NFE2L2, NFKB1, NGFR, NHERF1, NISCH, NKRF, NKX2-5, NLRP3, NLRP6, NMNAT1, NMNAT3, NOD2, NOS1, NOS2, NOS3, NOTCH1, NOTCH2, NOTCH3, NOX1,
NOX5, NPL, NPM1, NPPA, NPPB, NPPC, NPR1, NPY, NPY1R, NPY2R, NQO1, NR1H3, NR1I2, NR1I3, NR2F2, NR3C1, NR3C2, NR4A1, NR4A2, NR4A3, NRAS, NRG1, NRP1, NRTN, NTF3,
NTN1, NTRK2, NUCB2, OGG1, OLR1, OPA1, OPRM1, OPTN, ORM1, OSBP2, OSBPL7, OXSR1, OXTR, P2RX1, P2RX7, P2RY12, PADI2, PAEP, PAFAH1B2, PAFAH1B3, PANX1, PAOX, PAPPA, PARP1, PAX5,
PCLAF, PCNA, PCSK1, PCSK9, PDC, PDCD1, PDCD1LG2, PDE2A, PDE4D, PDE5A, PDGFB, PDGFD, PDGFRA, PDGFRB, PDIA2, PDLIM5, PDLIM7, PECAM1, PELO, PEMT, PER1, PERP, PF4, PFN1, PGF,
PGLYRP1, PGLYRP2, PHEX, PI16, PI3, PIEZO1, PIK3CA, PIK3CG, PITX3, PIWIL1, PIWIL2, PKN1, PLA2G7, PLAC1, PLAT, PLAU, PLAUR, PLEC, PLEK2, PLEKHA7, PLG, PLTP, PMCH, PMEL, PNMT,
PNOC, POMC, PON1, PON2, POSTN, POU5F1, PPARA, PPARG, PPARGC1A, PPBP, PPIB, PPP3R1, PRDX2, PRDX6, PRF1, PRG2, PRKAA2, PRKACA, PRKCA, PRKCD, PRKCZ, PRKD2, PRKG1, PRL, PRLHR,
PRNP, PROC, PROCR, PROK1, PROK2, PROM1, PROS1, PROX1, PROZ, PRSS1, PRSS8, PRTN3, PSG5, PSMB9, PSMD3, PSMD9, PTEN, PTGDR, PTGDR2, PTGER3, PTGER4, PTGES, PTGIR, PTGS1, PTGS2,
PTH, PTHLH, PTK2, PTN, PTPN13, PTPN6, PTPRB, PTPRC, PTX3, PUF60, PYY, QTMAN, RAC1, RAC2, RAG1, RAG2, RALBP1, RAP1B, RAP1GAP, RARRES2, RB1, RBBP9, RBL2, RBP4, RELA,
RELB, REN, RETN, RGS1, RGS2, RGS4, RGS5, RHAG, RHCE, RHD, RHOA, RHOD, RHOH, RIPK1, RLN1, RLN2, RMDN3, RNASE2, RNASE3, RNF19A, RNF213, RNLS, ROCK2, ROR1, RORC,
ROS1, RPS19, RPS21, RPS27, RPS6KB1, RRAS, RRM1, RUMY1, RUNX1, RUNX1T1, RXRB, S100A1, S100A11, S100A13, S100A8, S100A9, S100B, S1PR1, SAA1, SCARB1, SCD, SCGB1A1, SCGB2A2, SCNN1A, SCNN1B,
SCNN1G, SDC1, SDC2, SDC4, SELE, SELL, SELP, SELPLG, SEMA3B, SEMA4D, SERPINA1, SERPINA12, SERPINB3, SERPINB5, SERPINB9, SERPINE1, SERPINF1, SERPINH1, SERPINI1, SFTPC, SFTPD, SGK1, SH2D1A, SHBG, SHC1,
SHH, SIGLEC1, SIGLEC7, SIGLEC8, SIGLEC9, SIRPA, SIRT1, SLAMF1, SLC11A1, SLC12A1, SLC12A2, SLC12A3, SLC12A6, SLC14A1, SLC15A2, SLC16A1, SLC16A2, SLC16A7, SLC17A3, SLC19A1, SLC22A12, SLC22A2, SLC22A6, SLC25A13, SLC26A4,
SLC29A1, SLC2A1, SLC2A4, SLC30A1, SLC30A8, SLC31A1, SLC34A2, SLC38A2, SLC38A9, SLC39A1, SLC39A14, SLC39A3, SLC39A8, SLC44A2, SLC47A2, SLC4A1, SLC4A5, SLC6A2, SLC6A3, SLC6A4, SLC6A6, SLC7A1, SLC7A7, SLC9A1, SLCO1B1,
SMIM1, SMN1, SMN2, SMPDL3A, SNCA, SOCS1, SOCS3, SOD1, SOD2, SOD3, SORL1, SOST, SOX11, SOX2, SPAST, SPINK1, SPNS2, SPP1, SPRY2, SPX, SRD5A1, SRD5A2, SREBF1, SRRM2, SRSF2,
SRY, SSTR1, SSTR2, SSTR3, SSTR4, SSTR5, ST2, STAT1, STAT3, STAT5A, STAT6, STC1, STC2, STEAP4, STIP1, STK39, STOML2, STRN, STS, SUMO1, SYK, SYVN1, TAAR1, TAAR2, TAC1,
TAC3, TACR1, TAL1, TAP1, TBX21, TCF7L2, TEAD4, TEK, TERF1, TERT, TET2, TF, TFPI, TFR2, TFRC, TG, TGFA, TGFB1, TGFBI, TGFBR1, TGFBR2, TGM2, TH, THBD, THBS1,
THPO, THRA, THRB, THY1, TIMD4, TIMELESS, TIMP1, TIMP2, TIPE2, TK1, TKTL1, TLR1, TLR10, TLR2, TLR3, TLR4, TLR5, TLR6, TLR7, TLR8, TLR9, TMEFF2, TMOD3, TMPRSS2, TNC,
TNF, TNFAIP3, TNFRSF10D, TNFRSF11B, TNFRSF13B, TNFRSF13C, TNFRSF18, TNFRSF1A, TNFRSF1B, TNFRSF4, TNFRSF8, TNFRSF9, TNFSF10, TNFSF11, TNFSF12, TNFSF13, TNFSF13B, TNFSF15, TNFSF9, TNIP1, TNNI2, TNNI3, TNNT1, TNNT2, TNXB,
TOMM40, TOR1A, TP53, TP53BP1, TPBG, TPM3, TPMT, TPSAB1, TPT1, TRADD, TRAF1, TRD, TRDV2, TREM1, TRG, TRGV9, TRPC3, TRPC6, TRPM4, TRPM8, TRPV1, TRPV2, TRPV5, TRPV6, TSC1,
TSC2, TSHR, TSLP, TTR, TTYH2, TWIST1, TXN, TYMP, TYMS, TYR, U2AF1, UBE2E2, UBP1, UCHL1, UCP1, UCP2, UCP3, UGT1A1, UMOD, UTRN, UTS2, UTS2B, UTS2R, VCAM1, VCAN,
VDR, VEGFA, VEGFB, VEGFD, VIM, VIP, VIPR1, VKORC1, VNN1, VPS13A, VTCN1, VTN, VWA1, VWF, WASL, WFDC2, WNK1, WNK4, WNT1, WNT3A, WNT8B, WT1, XBP1, XCL1, XCR1,
XDH, XIAP, XIST, XPA, XPC, XPO4, XRCC1, XRCC3, XRCC4, XRN2, XYLT1, YWHAB, YWHAZ, ZAP70, ZFP36L1, ZNF268, ZNF423
